Organism: Mus musculus (genes given as human orthologs)
Source: Harmonizome dataset Allen Brain Atlas Adult Mouse Brain Tissue Gene Expression Profiles
Set type: tissue
Association: gene-tissue associations by differential expression of gene across tissues
Measurement: gene expression by in situ hybridization

High expression (637):
KCND1 KRT36 TRDMT1 ZNF260 NDST3 LACC1 AP4E1 UBE2C TRPA1 SMYD5 MRGPRX1 NRP1 SNX25 ICAM1 ANTXR1 GPR161 C2CD4C BHMT2 KCNMB3 ELOVL7 HIRIP3 WNT10A EPHA6 PRRG4 KPNA4
GLI3 PABPC5 PUS7L INPP5D HIGD2A PIK3R2 MAN2A1 SEPTIN3 LIPK OR10A2 FFAR2 SULF2 SHOC1 RHBDL2 C6orf120 PDCD1LG2 GPN1 C17orf67 CD14 CDH20 DCAF4 ARV1 TRAPPC12 MTERF2 ANKRD1
MMP10 COPG1 BZW2 TYW1 EXOC6B MSR1 SLC14A2 RXFP1 OR4D5 BHLHE40 PLXNA3 GNL3 UBQLN3 BCL6 HGF DENND4C SOBP PPIF IGFALS SNCB TRIB2 ATP5MK ZSWIM5 NDST4 TRAPPC3
MED24 TCAF1 PHAF1 PLCL2 STAT4 H1-6 SLC25A53 GTPBP2 RBM48 ZDHHC23 SLC8A1 NSL1 UNC5C USP4 LXN KBTBD2 TRMT9B GTF3A ZRANB3 PEDS1 SERPINI1 AK1 SYT8 HNRNPK ICA1
SACK1A CDH24 CYP2F1 TMEM200A CTPS1 TOGARAM1 MARCHF9 ADAM18 MYBL1 NGF PRSS58 SERPINB4 SPRY4 CDC42SE1 VPS13A LOC100130301 SATB1 HCN1 IL18R1 IFT70B PRSS38 RPAIN PARM1 ANGPTL1 NTSR2
BCDIN3D DELE1 ALOX12B EIF2B1 RNFT2 NR3C2 TWF2 CPLX3 CYSLTR2 ADCK1 CENPB RAB3D TSEN2 PKP2 ASB9 TRIM65 TCEAL6 USP44 SI ALG14 CHRNA9 TDRD1 TRHDE NEK8 DESI1
ZSCAN10 OR56A4 DLX4 EIF3L PIAS2 UCHL3 PLPP6 UTP11 NUP160 ATF4 PTPRN2 INTS15 MYADM RBM3 PIRT FMC1 THOC1 CCDC12 LIPN UBE2E2 CDC5L KIF22 SPESP1 SPATA31F1 APBB1IP
NEK7 MTDH HNF4G UBR7 FCGBP VAMP5 EPS15 SORT1 FOXF1 MSRB2 WDR19 FBXL5 AS3MT LCT CATSPERD ENTREP2 SLC2A2 UPK2 PCSK5 SUGT1 TRIP13 RNF19A HINT3 VPS50 BARX1
LIPM EFTUD2 ADD1 NAT2 ZNF202 CENATAC AAMDC USP51 CFAP90 TMEFF1 DIS3L2 NSMCE2 AIFM1 FGF17 TSACC CWF19L2 CEP57L1 C1QB PALS2 ANGPTL7 NABP1 KCTD13 SNX24 CCDC120 ZDHHC17
TOX CACNG8 LARP6 PUM3 SIX5 EPHA2 TEX26 TINAG SHB PDCD1 LHFPL4 KRT34 SEPTIN7 NIPSNAP2 FAM90A1 RLN3 NCR1 KIF2A PKLR LRATD2 TMEM82 CACNA2D4 ZHX1 AFF3 LGALS2
DYNC2I1 APH1B TAOK1 TCF4 SIN3A ST6GALNAC3 TST EFR3A PIGW ABCC4 LBR PKHD1L1 TLE1 SSTR4 CPOX OTUD6B ELFN1 AHRR ATP1B1 DTWD1 AMHR2 FEZF2 SNX11 C21orf91 DUSP3
RBIS PDLIM1 ZNF496 SLIT3 TRIM59 RNF212 CNBD2 SLC24A3 CFD NPM3 APBA2 PFKM IL1R1 CIT RHOF COL4A2 CLPP RGS12 SLC16A13 NSUN7 ARPC5L ST6GALNAC6 GNPTAB HAGH TSPYL1
SGCD HSF1 ABCA12 DPH1 ITPKA CLOCK KCNMB2 SNTB1 HMOX2 GRIK4 HESX1 SRP68 SLC15A1 TOR1B DAND5 MUC5B CCN3 TNF CLEC12B ADGRA1 IGFBP4 ZNF335 MSANTD1 CFAP70 ORC1
TRAM1L1 OR4K5 LOC101929327 KIAA0825 ACSL4 PKIB ELK4 TUB TMEM238 RANBP9 GPR33 GRK6 RSF1 DUSP23 RXRG RGN ITGA8 STAC CSRP1 RSPO2 PLEC PLA2G12A HSF2BP SLCO4C1 SNAI3
SACK1F ZDHHC9 DCAF5 TGS1 STEEP1 ECHDC2 TEKT5 CHRNA5 DLAT ETV1 PRPF4 FZD1 SH3RF1 NUDT5 RSPO1 CCDC159 FOXRED2 RHOBTB1 EZH2 GAL3ST2 RAB11FIP2 RITA1 PDE6C THBS4 SYT1
CBR3 GPD2 RBMX DIRAS2 PAMR1 ROGDI ITPRID1 PDE4A MYO1A KPTN B3GNT1 FUT2 NUDT19 ADNP2 ADGRL1 OPALIN RTBDN GBA2 LMNB1 ADNP RUMY1 INAVA ARL9 ZNRF4 TBX6
UBE2M SLC1A2 GPHB5 RDM1 ZNF569 SLC35D3 SLC17A5 CFAP57 TMEM44 ARHGAP12 NFE2L3 OSMR OTOP1 FLAD1 PIP4P2 SLC25A46 PPP1R9B MBOAT2 REM1 PINX1 RNASE12 KBTBD12 PAPLN SLC26A9 ELL2
LRFN2 AP3B2 AZI2 ITGBL1 SULT1C2 TLE4 RALGAPA1 KRT79 LOC100505767 DUSP4 UGT1A1 CHL1 DGKG OSR2 CRISP1 RNF133 USP25 SCRG1 VTI1A DOC2A ARFIP1 MTMR7 KLHL27 CIDEA NR0B2
GALNT7 NOP2 CTDSPL2 THRB LCN2 TEX10 TAF1 GALE SLC16A3 CDC25B TUFT1 DYNLT2B UBXN2A DUSP5 NLRP2 SLC6A18 CYP2C8 S100A13 TTC19 ARL13A TMEM74 FOSL2 SAMM50 SLC10A1 CD300LF
HACD2 GRXCR1 S100A1 PEX5L UBL7 BCL7A GJD3 TFF1 OR4K1 AMPD1 ZNF22 UNC45A ARG2 NARS2 BMERB1 WWC1 C12orf57 STAC2 SMAD9 WASHC3 THPO SMPD3 FYB2 MALT1 OSER1
FILIP1L CYB561 LINGO2 RAD54L2 COQ8A ARHGAP26 TRIM23 BRD9 FAM162B PARP12 LOC152586 ARHGAP45 CBLB CORT CDK1 SLAMF1 NR3C1 RIPPLY2 MLST8 HAUS7 EXOC4 PIM3 TP53RK BTG2 ITGA7
PRNP HHAT CD34 NOL9 JAM3 ERCC3 CHRD PSMD6 OTOA MRPS9 NMD3 KIFBP BMPER DDHD2 HPCA ALDH1B1 BCL11B CDCA5 RSPO3 ANKRD29 NCOA1 SCAI TCF7L1 ZNF397 ATP5PD
NME4 UFM1 NECAP1 TNS3 TMBIM4 ZCCHC24 MTMR1 CNTNAP1 PAFAH1B1 CHST3 KCNK9 UGT3A1 ABCA13 TRIM9 TXNDC16 B3GALT2 KRT84 C4orf17 TFAP2C TNFRSF13C RAPGEF5 IZUMO1 SORBS1 DKK3 PTHLH
TMEM8B UBXN1 YIPF7 DNAJC28 ABO GMNN BATF3 NUP58 P3H1 SDHAF2 ZNF182 GABRR1 EPHA7 ANTXR2 BNIPL ACBD7 TRMT44 PRICKLE1 SLC35B1 SIRAL2 LPXN CUZD1 FAM161B BNIP3 NAP1L3
MPZL1 TKTL1 ZNF426 MATN2 SYPL2 DSTYK TBC1D22A OCIAD2 SLITRK4 NDUFS4 TUBAL3 RNF141 IQCF5 CHRAC1 EPHX2 A3GALT2 GRP CD300LD KIFC2 NEUROD6 COG5 SRSF7 SLC22A2 SF3B1 AQP5
NUP93 DARS1 CHD3 TRIM47 MRTO4 GALNT18 FOXG1 SLC17A4 TEDDM1 H3C15 MED9 PDS5A

Low expression (606):
UBL4A, MORC4, PLAAT5, POU2AF3, ADGRF5, TRPM1, PLIN1, MUCL3, ADAMTS19, XKR5, ZKSCAN8, CD79A, SLC22A3, HEBP2, ADCY7, ADAMTS12, HDAC10, KERA, FAM216B, RRAD, NID2, TCAIM, USP18, LCN12, PID1,
RNF222, RADIL, SHMT1, SPTB, CLCC1, SIGLEC9, DENND2C, IFIT1, CYP26A1, PLCB3, RHBDF2, ASIC5, PDP2, HPSE2, ALKBH3, NKAIN2, C12orf60, C1orf52, TMCC2, CPT1A, TNIP3, SHQ1, GAL, PPM1D, FAM174C,
ADAM11, CLK2, RHBDF1, BBOX1, EPB41L5, ETNK2, AP3S2, KRTCAP3, TNK1, TEX38, SPDL1, ZNF395, LRMDA, ASB5, ITGA2B, NECTIN3, STEAP1, PLK3, ASF1B, ZNF592, ZMPSTE24, MDFI, GSX2, GKAP1, ISOC1,
WDR43, USP49, EBNA1BP2, RPP21, MSH4, SERP1, GLMP, AKR1B1, CCDC83, KRCC1, NANOS2, PRR9, CCDC81, CFAP54, RBP3, C2orf68, TAP1, MYH14, CDHR3, USP8, ZNF623, TMEM260, GLUD1, AHSG, APOBEC4,
SLC35F6, TNN, SUPT6H, ADAMTS13, FOXA1, QNG1, TMCO4, TLE2, LIN9, ZBTB24, BTK, HAUS4, GUCY2D, VSTM4, CAND2, AP3B1, PLAAT1, PRLHR, LGALS9B, IRX4, SAT2, DNMT3B, TCF21, ACACB, SARDH,
GCKR, FAM219B, THBD, MAST4, ANKRD6, PHOX2A, ZBTB49, CES5A, CD320, KLK7, TLN1, MMRN2, IGLON5, ARL6, SMARCA2, WWP2, DNAJC25, MKRN1, MYCBPAP, GLI1, ZC3H8, HPCAL1, NDUFAF1, NDNF, SHISA9,
RFXANK, CMC2, HCK, ACKR5, MSLN, BLTP2, FAM161A, CASP2, SMPD2, TRIM71, RIOK1, GASK1A, RSPH3, ELP3, FBLIM1, LIM2, PRKG2, LSM10, HACD1, FAM227B, ZNF18, PIGF, RNASE6, RHPN1, CUL7,
ZNF593, GPC3, TAS2R39, RASSF6, LTC4S, PREPL, POPDC2, IQCH, CYP7A1, ACSM5, FAT1, IFRD2, RPL30, EVX1, ZNF263, ME2, GPR153, PTGR1, TMC7, ETFBKMT, CEP55, EIF3F, PDIK1L, COL2A1, PPIH,
RPS12, IQCB1, RTN4IP1, SLC22A13, SLC16A9, GTF2A2, APEX2, RIPK1, RSU1, XKR8, CRYZ, DDX60, CHD7, MRPS23, MREG, BIRC5, MAGEL2, SLC9A5, IPO13, CA13, PNPLA2, EMCN, TAS2R38, PPEF2, UTP18,
GATC, AOX1, ARG1, LPAR5, ZNF687, KRT17, MLXIPL, CAPN3, CD96, RNF144A, GREM1, SPEM2, LIPT2, NUDT7, STMND1, PROKR2, FOXD2, SPCS2, LCOR, PRPH2, VSX2, PLPP4, FBXO27, RHEBL1, CASKIN1,
SYNC, GGT1, B3GALT1, SPEF1, SMG8, ARL14, BCHE, SMO, SPRYD4, C1QTNF9B, MACROD2, ABHD12B, IFIT1B, PHOSPHO2, HAUS8, GIMAP4, AKR1D1, CKB, PLA2G4A, ADGRF3, KATNBL1, FAM20C, NHLH1, LRRC58, SEMA3D,
DPH6, NAGK, CNGA2, HLX, FARS2, MEX3D, EMILIN3, STAT2, NEK5, PRORP, NT5DC2, CCNDBP1, DCLRE1C, CDA, CAPN5, QRFP, GPR45, SPACA9, CHTF18, TRIM24, FNDC3A, CD209, MRPS22, AXL, KCNE4,
GLS, NHS, TMUB1, TOGARAM2, KDM5D, NCF4, EXPH5, PDK4, DCDC1, MPZL3, CD1D, ANXA2, ANKUB1, TBXAS1, ADAMTS5, ATF3, SLC7A5, KBTBD11, GAS2L1, C1orf35, ATG7, UPK1B, ARID3A, CBLN3, GLYR1,
NFIL3, MYH10, TRIM26, ASB1, RIPK3, MUC13, EBF1, MYO1F, PRKRA, DCT, ESRP1, NUBP2, SIM1, SPMAP2, CAVIN1, ENOX2, PEG10, POLD2, TLX2, NDUFA7, AGRN, CXCL10, C12orf56, NAGLU, ZNF618,
MICAL3, ANXA13, MIA2, NUCB1, GUCY1B1, REST, TAFA5, SESN3, CTDP1, KLHDC8B, CRYBG2, PAG1, ADORA3, ARHGAP42, DNAH7, MMP9, FCF1, ZNF446, PCGF5, ANKRD52, TRPV1, TRIOBP, MSX2, BRME1, ADAMTSL2,
CCDC180, CYYR1, TSLIG3B, TMEM45B, ITGA10, ADGRG2, VWA5A, TMEM121, SIT1, C22orf23, GLI2, CTSK, TBC1D10C, KCNG2, NGB, SMU1, ACAA2, GNRH1, KBTBD3, SNN, SLC25A45, IFT70A, CHAD, C14orf39, TRAPPC11,
LYSMD3, TAOK3, EXOC3L2, ZNF205, THTPA, NATD1, ZNF467, AGR3, LSM1, MARF1, RPL3L, ARHGEF16, TRIM63, CAV1, AMER1, APOM, RPP30, MMP11, NAGA, CD48, STX2, MRPS28, STK31, PHRF1, MYOM3,
SLCO5A1, COL5A3, C3orf52, TXNDC9, DDB2, KPLCE, COXFA4L3, C1QL4, ACOT8, CARD9, SLC22A15, LINGO4, IPO4, DDO, EFHD1, MYOD1, MATN1, LENG1, BATF2, SCAMP3, PRPF38B, PPIA, KPNA7, ERCC6L, WDR6,
RBPMS2, ALDH9A1, ITGA1, KIF26B, MAP3K20, RTP2, CXCR4, CPN1, CCDC78, C1orf174, RRAGA, COA4, PCBD2, EIF2B3, IL4, MTHFR, DLK1, HMGCS2, NCS1, SMIM20, GULP1, NSUN6, FHAD1, PRR16, TMED6,
ZBTB7C, IMPG2, ESS2, HYPK, MAP4K1, PLXDC2, CMPK1, TGIF2LX, RASSF2, SURF6, ARMC6, METTL18, PROM2, DSC1, GATAD1, INO80C, TEFM, PKD1L1, AAAS, SCPEP1, HOXB6, EHHADH, ESPL1, CDR2, SMG1,
NINL, ZFHX3, DNAJC1, SCARB1, SOCS3, DNAJB7, EPN3, CBLN4, LIG1, ADAM17, HOXA10, NUPR1, TMEM145, METTL27, FUT4, CCN4, POLK, NUDT11, WFDC1, MESP2, ADGRG3, HOXA2, SAXO4, RSPH6A, SGPP1,
FGF6, NOC3L, EPHA8, NFE2, TSPAN4, CAPZA1, PAPPA2, SEC24C, CRP, LEP, BLOC1S1, ACCS, ZNF521, LGALS8, TAS2R31, KIF23, ZCCHC3, HUS1, XPC, MEF2B, APOB, HOMER3, CABCOCO1, VKORC1, HOOK3,
MTNAP1, RAP1GAP, PDIA4, DHRS13, RASA2, TAF15, RINL, TOP3B, BCL7C, RAB44, GPX8, ZNRF2, EPHX3, TSPAN11, TMEM171, PRKAA2, CNDP1, GPRASP3, PMEPA1, XRN2, DCK, AAR2, DHX29, BRPF3, ATRAID,
TBX2, KLC4, FKBP11, FEZF1, FGF19, FOSL1, CDC42EP5, ALPK1, TMC1, LRRC27, SLC23A3, HMBS, CEP295NL, SLC26A2, TADA2B, COX4I2, CFAP43, ADAM28, EARS2, AMACR, DMC1, ZNF462, OR10Q1, F13A1, CTXN2,
C8orf33, SLC38A7, MIOX, CD200R1, EPPK1, PIGV

Gene set: layer 6 of PrS
